# PMC10290283-biol-2022-0622-sm3.pdf-348-HIPK2 HIPK2

Organism: Homo sapiens
Source: Enrichr library Rummagene kinases
Set type: gene sets mined from supplementary tables of open-access papers
Resource: https://rummagene.com/

Genes (39):
ACRV1, ANKRD54, ANO3, C2CD4C, CABP1, CNGA1, CNGA4, CTNND2, DRD1, DYNLT4, EFNA2, EIF4A2, FAM156A, FAM156B, IL17C, IQCF5, JPH4, KRTAP5-10, KRTAP5-2, KRTAP5-7, LIG1, LRRC10, MECR, NDUFC2, NDUFC2-KCTD14,
NUDT16, PIEZO2, PLB1, PLK2, POLR2I, RCN1, SEL1L, SLC22A15, SLC37A3, SUSD3, TUBGCP4, VTI1A, XAB2, YARS2

Study: PMC10290283
